fatal familial insomnia
Mus musculus, Rat Genome Database disease ontology annotations

A prion disease that is characterized by insomnia, hallucinations, dementia and death, located in the brain.

Identifier: DOID:0050433
Synonyms: familial fatal insomnias; FFI
Parent terms: is a prion disease; is a Sleep Initiation and Maintenance Disorders
Evidence codes: IAGP association of genotype and phenotype; ISO sequence orthology

Genes annotated directly (3):
- Nefl (neurofilament, light polypeptide): ISO PMID:30048013
- Prnp (prion protein): IAGP from MouseDO; ISO from CTD; ISO from OMIM; 1 more
- Mir146 (microRNA 146): susceptibility, ISO PMID:29216791
